Organism: Homo sapiens
Source: Probes & Drugs

Targets (7):
- GABRA1 (gamma-aminobutyric acid type A receptor subunit alpha1): biochemical pActivity 9.3
- GABRA2 (gamma-aminobutyric acid type A receptor subunit alpha2): biochemical pActivity 9.0
- GABRA3 (gamma-aminobutyric acid type A receptor subunit alpha3): biochemical pActivity 9.22
- GABRA5 (gamma-aminobutyric acid type A receptor subunit alpha5): biochemical pActivity 9.4
- GABRB2 (gamma-aminobutyric acid type A receptor subunit beta2): biochemical pActivity 9.3
- GABRG2 (gamma-aminobutyric acid type A receptor subunit gamma2): biochemical pActivity 9.3
- TSHR (thyroid stimulating hormone receptor): biochemical pActivity 5.4

Compound: Phenazolam
